Organism: Mus musculus
Source: Gene Ontology annotations
Aspect: biological process
Evidence codes: IBA biological aspect of ancestor; IDA direct assay; IEA electronic annotation; IGI genetic interaction; IMP mutant phenotype; ISO sequence orthology; ISS sequence or structural similarity

Genes annotated directly (29):
- B3galt6 (UDP-Gal:betaGal beta 1,3-galactosyltransferase, polypeptide 6): involved in, IEA; ISO
- B3gat3 (beta-1,3-glucuronyltransferase 3): acts upstream of or within, ISO PMID:11731273 | involved in, ISS; ISO
- Dse (dermatan sulfate epimerase): involved in, IEA
- Ext1 (exostosin glycosyltransferase 1): acts upstream of or within, IMP PMID:20080592; IMP (occurs in osteoblast) PMID:29415886 | involved in, IDA PMID:10639137; IMP PMID:10639137; IMP PMID:30377379; ISS; 2 more
- Ext2 (exostosin glycosyltransferase 2): acts upstream of or within, IMP (occurs in trophoblast cell; occurs in extraembryonic component) PMID:16236767; IMP (occurs in somatic stem cell; occurs in extraembryonic component) PMID:16236767 | involved in, IGI with Ext1 PMID:10639137; ISS; IEA; ISO
- Extl1 (exostosin-like glycosyltransferase 1): involved in, ISS; IEA; ISO
- Extl3 (exostosin-like glycosyltransferase 3): involved in, IMP PMID:19336225; ISS; IEA; ISO
- Glce (glucuronyl C5-epimerase): involved in, IDA PMID:11279150; IMP PMID:30377379; IEA; IBA; 1 more
- Hs2st1: acts upstream of or within, IMP PMID:11457822 | involved in, IMP PMID:19889634; IMP PMID:30377379; IBA
- Hs3st1: involved in, IDA PMID:24247246; IMP PMID:30377379; IDA PMID:9346953; IEA
- Hs3st2: involved in, IMP PMID:26731579; IEA
- Hs3st3a1: involved in, IMP PMID:34653670; IEA
- Hs3st3b1: involved in, IDA PMID:10520990; IEA
- Hs3st4: involved in, IMP PMID:30377379
- Hs3st5: involved in, ISS; IEA; ISO; ISO PMID:12907690
- Hs3st6: involved in, IDA PMID:15303968; IEA
- Hs6st1: acts upstream of or within, IDA PMID:10644753; IMP (occurs in lung) PMID:17405882; IMP (occurs in metanephros) PMID:17405882 | involved in, IDA PMID:12611590; IDA PMID:15226404; IMP PMID:30377379; IBA
- Hs6st2: involved in, IDA PMID:12611590; IDA PMID:15226404; IMP PMID:30377379; IBA; 1 more | acts upstream of or within, IDA PMID:10644753
- Hs6st3: acts upstream of or within, IDA PMID:10644753 | involved in, IDA PMID:12611590; IDA PMID:15226404; IBA; IEA
- Lipc (lipase C, hepatic type): involved in, ISO
- Ndst1 (N-deacetylase/N-sulfotransferase (heparan glucosaminyl) 1): involved in, IDA PMID:10758005; IMP PMID:18385133; IDA PMID:18487608; IMP PMID:23846497; 4 more
- Ndst2 (N-deacetylase/N-sulfotransferase (heparan glucosaminyl) 2): acts upstream of or within, IMP PMID:10466727 | involved in, IDA PMID:10758005; IDA PMID:18487608; IDA PMID:27387504; IMP PMID:30377379; 3 more
- Ndst3 (N-deacetylase/N-sulfotransferase (heparan glucosaminyl) 3): involved in, IMP PMID:18385133; IBA; IEA; ISO
- Ndst4 (N-deacetylase/N-sulfotransferase (heparin glucosaminyl) 4): involved in, IBA; IEA
- Slc35d2 (solute carrier family 35, member D2): acts upstream of positive effect, ISS; ISO
- Ugdh (UDP-glucose dehydrogenase): involved in, IMP PMID:14505572
- Vangl2 (VANGL planar cell polarity 2): acts upstream of or within, IMP PMID:23760952
- Xylt1 (xylosyltransferase 1): involved in, ISS; IBA; IEA; ISO
- Xylt2 (xylosyltransferase II): involved in, ISS; IBA; IEA; ISO

GO term: heparan sulfate proteoglycan biosynthetic process
The chemical reactions and pathways resulting in the formation of heparan sulfate proteoglycans, which consist of a core protein linked to a heparan sulfate glycosaminoglycan. The heparan sulfate chain is composed of the repeating disaccharide unit beta-(1,4)-N-acetyl-D-glucosamine-alpha-(1,4)-hexuronic acid, the former being either sulfated or deacetylated on its amino group as well as sulfated on one of its hydroxyl groups, and the latter being e a mixture of sulfated and nonsulfated D-glucuronic and L-iduronic acids. Heparan sulfate chains are covalently linked to serine/threonine residues (O-linked) of the core protein via a tetrasaccharide linker sequence (xylose-galactose-galactose-glucuronate).
Identifier: GO:0015012
Synonyms: heparan sulfate proteoglycan anabolism; heparan sulfate proteoglycan biosynthesis; heparan sulfate proteoglycan formation; heparan sulfate proteoglycan synthesis; heparan sulphate proteoglycan biosynthesis; heparan sulphate proteoglycan biosynthetic process
Parent terms: is a proteoglycan biosynthetic process; is a heparan sulfate proteoglycan metabolic process; is a protein O-linked glycosylation via xylose
